Disease: Laron syndrome
Species: Homo sapiens
Database: Alliance of Genome Resources disease annotations
Description: A syndrome characterized by marked short stature with normal or high serum growth hormone and low serum insulin-like growth factor-1 levels that has material basis in homozygous or compound heterozygous mutation in GHR on chromosome 5p13-p12.
Identifier: DOID:9521
Synonyms: GROWTH HORMONE INSENSITIVITY SYNDROME; growth hormone receptor defect; Growth Hormone Receptor Deficiency; Laron Dwarfism; Laron Type Dwarfism I; Laron-type isolated somatotropin defect
Parent terms: is a autosomal recessive disease; is a syndrome; is a Dwarfism
Evidence codes: IAGP association of genotype and phenotype; IEA electronic annotation; IEP expression pattern

Associated genes (2):
- GHR (growth hormone receptor): marker, IEP PMID:25196842 | implicated via orthology, IEA based on Ghr (Mmu) | implicated, IAGP PMID:25196842; IAGP PMID:9024232; IAGP
- IGF1 (insulin like growth factor 1): marker, IEP PMID:21054577
